CHiP SETDB1-19884255
Mus musculus, Enrichr library ESCAPE

Study: PMID:19884255
Set type: gene sets from embryonic stem cell studies: binding targets, perturbation responses, interactions and screen hits
Resource: http://www.maayanlab.net/ESCAPE/

Genes (2017):
Wdr77, Vat1, Dbndd1, Thra, Pbx3, Polm, Hapstr1, Epha10, Rasip1, Coxfa4l2, Glud1, Pik3r1, Faap24, Ank3, Ugcg, Ccdc97, Ptprs, Plekhf1, Rax, Ptpn13, Tmem121b, Psen1, Kctd12, Ctsf, Cenpa,
Rab25, Edem1, Icam5, D1Pas1, Snap29, Mafb, Tap1, Hmx2, Mlph, C77370, Heatr6, Wfdc1, Cops5, Eif3c, Ubb, Srp9, Armc10, Ppm1a, LOC574418, Kctd10, Trmt2a, Nr2f6, Kcng1, Tuba8, BC046331,
Rapgef3, Pcdhga2, Adgrg6, Supt4b, Trmt1, Fkbp10, Lcat, Poln, Zfp869, Gcat, Nfatc2, Susd4, Il22ra1, Zfp526, Chtop, Slc9d1, Mettl13, Slc48a1, Cripto, Kdelr3, Bcas2, Dhh, Epn1, Lonp1, Lmx1b,
Ifitm2, Zbtb8os, Atp5f1d, Tbc1d32, Zscan10, Hoxd1, Osbp, Chaf1a, Usp22, Inip, Mthfd2, Bcl11a, Trim52, Icam4, Cpsf4l, Dse, Bcl2l1, Fbln1, Aplp1, Eya4, Fbxo30, P2ry6, Kctd8, Plscr3, Lsm8,
Mapkapk2, Zfp13, Eif4a3, Cdk14, Sdhaf3, Abtb3, Arv1, Zdhhc18, BC023744, 6030443O07RIK, Ptpn9, Siah1a, Aldh1a2, Foxp4, Alcam, Gga1, Dyrk1b, Dmbx1, Cap1, Mro, Plod2, Tns2, 40067, Ubac1, Smtnl1,
Pianp, Hlcs, Hexim2, Map7d1, Acbd7, Hoxa6, Olfml3, Sec61b, Tmem63a, Hoxb1, Thtpa, Osbpl5, Lck, OTTMUSG00000015750, Kcnk6, Mul1, Ets2, Hmgn1, Col11a2, Mfap2, Gm1968, Tubb4b, Ammecr1, Tox3, Npepps,
Mcmbp, Ndufa6, Alox15, Il18, Gramd1a, Bad, Iqgap3, Dnajc12, Gpa33, Dot1l, Bmi1, Atp5mc3, AB112350, Tcl1, Ass1, Pip4k2c, Nap1l5, Gstm7, Vps16, Tanc2, Ppp1r1b, Nhlrc1, Daam1, Id2, Proz,
Slk, Itga6, Psmc3, Cox6b2, Ell2, Bcl11b, Aimp1, Zbtb2, Csnk2a1, Cabp1, Rnf145, Tarbp2, Smpd4, Tmem54, Tex264, Lrrc8d, Pcsk9, Mark2, Ncdn, Ube3b, Tceanc2, Btn1a1, Syt17, BC048403, Sumo3,
Paqr4, Ints4, Pidd1, Svil, Nrsn2, Vdac1, Mif4gd, Slc16a13, Slc7a6, Vps4a, Trim80, Polr1d, Dkk4, Tm9sf2, Ovol2, Slc5a5, Brca2, Ddah1, Mroh5, Sh3gl1, Tk1, Foxr1, Ppp1r9a, Cdc25b, Dmpk,
Eno3, Foxj1, Sema6a, Mtmr12, Rprd1b, Ccnk, Plscr4, Kctd17, D17H6S53E, Golga7, Il11ra1, Nanog, Ndufb11b, Slc20a1, Dzank1, Rab19, Rrad, Tgs1, Spry2, Spcs3, Agap3, Cbx7, Surf6, Khdrbs2, Pgc,
Syngr1, Rin3, Rtn4rl2, Ptger2, Lamc3, Pwwp2b, Ager, Tnfrsf12a, Lta4h, Ptpn14, Coasy, Myg1, Obi1, Ncor2, Hemk2, Tgif1, Man2a2, Ier5l, Txndc17, Nsa2, Edn1, Gapdh, SIP1, Nsun2, Cd164l2,
Hsd17b14, Ablim1, Erich2, Ift27, Sec63, Igf1r, Tnfaip8l2, Prkx, Flna, Drc4, Pik3c3, Apobec1, Wnt6, Nefm, Wfikkn1, Ubl5, Slc38a2, Sesn2, Tesc, Ywhaq, Setd3, Tmem239, Bnip3l, Smyd3, Abr,
Cdk5r1, Ikbip, Chmp1a, Smchd1, Ythdf2, Fem1a, Usp29, Kmt2c, Tmprss12, Hr, Tmem64, Zfp27, Cobll1, Rgcc, Rfc1, Vps41, Lyrm7, Rap1gds1, Irx4, Snrpb2, Ift38, Hdhd3, Rpl21, Adgrb1, Frs2,
Katnbl1, Colec12, Rrp8, Hoxa1, Pold3, Scg3, Wdr18, Thnsl1, Gfod2, Dbx1, Rtn4, Pard6b, Foxl1, Wnk1, Sumo2, Tmem229a, Ate1, Ext2, Hspe1, Snx3, Dennd2c, Efna1, Txlng, Stx16, Dffb,
P3h3, Ldb1, Dnajb3, Rab5b, Zfp790, Sim1, Faap20, Commd6, Zfp52, Otx1, Zfp386, 4933427D14Rik, Gask1b, Slc5a3, Mfsd12, Scaf11, Tubb2b, Gpr162, Capg, Actr2, Atf2, Stk40, Pde4a, Map4k5, Tyk2,
Ifitm1, Rps15, Khnyn, Iqce, Slc29a2, Acadm, Kif20a, Fbxl8, Apaf1, Ccn1, Atox1, Pde9a, Crct1, Mthfr, Mplkip, Rnf112, Lmbr1, H3c14, Gsc, Zbtb14, Gnb2, Alg10, Znrf4, Taf8, Sfr1,
Ap3m1, Map3k12, Tyro3, Rhou, Eif3a, Mybl2, Tbx3, Nkain3, Hmga1, Rnf167, Ttyh3, Trim24, Fbxo42, Aatf, Echdc3, Tyw5, Mapk11, Dis3, Olfm1, Sox4, Zfp518a, Mdfi, Pabpc4, Zbtb12, Aoc2,
Pak5, Zfp467, Ywhaz, Hrc, Cebpb, Kdm3a, Psmc6, Efna3, Oplah, BC035295, Arid5a, AI842396, Snf8, Ddx5, Megf9, Onecut1, Prmt8, Saa1, Tmem201, Grhl3, Acss2, Chrnd, Tnfrsf25, Sp4, Brip1,
Traf1, Rnf207, Ctnnal1, E2f3, H2ac19, Cbr3, Eif4ebp2, Alx3, Dvl2, Pnpla5, Lce1m, Ush1g, Dnaaf6, Ilk, Ca11, Cnn2, Eif3h, 5730409E04Rik, Fbxl12, Plrg1, Pax7, Srsf2, Zbtb34, Tmem223, Vgf,
Fmnl2, Notum, Smad7, Tram1, Pip4k2b, Hs3st5, Smad6, Mtss1, Plaur, Vstm2b, Slc44a5, Traf4, Gata2, Tlx2, Mdc1, Lhx1, Krtdap, Gstt3, Gjb2, Kif5c, Pcdhgb4, Wnt7b, Asb16, Adgrb2, Paqr8,
Chd3, Eif2s3x, Tmed9, Meak7, Stambp, H4c1, H2ax, Shcbp1, Dip2c, Gadd45b, Neurl1a, Kcnc4, Slc12a4, Armh3, Gtf2i, Nherf4, Pdcl, Cort, Susd2, Shld2, Gpsm3, Dyrk1a, BC061039, Hdgf, Cnih3,
Ezh1, Prdm2, Zfp709, Tcea2, Gpr146, Doc2b, Arhgef4, Acad8, Actr10, Pcdhga3, Spata31d1d, Kif5a, Tufm, Ywhae, Pank4, Fubp1, Gskip, Cryga, Nrbp1, Crybb3, Zc3h7a, Hoxc10, Prkrip1, Fxyd3, Zmynd8,
Dhrs4, Lrrc47, Ankzf1, Cspp1, Rcan3, Klk15, Rps14, Lmbrd1, Aanat, Slc22a13, Gid8, Mars1, Ahcyl2, Zswim5, Slc25a25, Loxl1, Bnip3, Zc3h8, Grin2d, Ldlr, Gpr137, Myo16, Eml6, Ankrd24, Trim6,
Calcoco1, Rap1b, Ncbp3, Ankfy1, AU040320, Npcd, Insl3, Alg2, Rph3a, Armh1, Slc25a33, Tnnc2, Fbxo48, Dipk1a, Trpm7, Pfn1, Pbx2, Lmtk2, B4galnt1, Hoxc12, Catsperz, Rnft2, Eif4e1b, Isl2, Hmgb1,
Castor2, Zfp335, Naif1, Tab1, Efemp2, LOC545667, Gls, Acot7, Aqp2, Tnfaip8l1, Bglap3, Ryk, Rpa3, Ogdhl, Fam78a, Mov10, AI427122, Spred2, Bcl7a, Card10, Usp9x, Fbxo6, Macrod2, Hspb6, Zmat3,
Atp9a, Eva1b, Slc10a7, D430041B17RIK, Sfxn1, Kif26a, Ing5, Shisa5, Zfp318, D16Ertd472e, Tmem237, Fam184a, Samd10, Syncrip, Prkca, Ampd3, Vkorc1l1, Cdkl3, Aqp12, Chrm4, Rfxap, Slc16a8, Ubc, BC037703, Xrn1,
Srrt, Abhd8, Gfra1, Agap2, Maoa, Wtip, Fpgs, AF397014, Trim29, Cep112, Slurp2, BC026432, Uck2, Trim33, D14ERTD581E, Ung, Son, Dynlt3, Mlf2, Baz2a, Kif14, Dync1li2, Tbx2, Ssx2ip, BC021381,
Utp11, Sfrp1, N4bp2, Aktip, Dhps, Fntb, Rad51ap2, BC051142, Gnpda2, Id1, Tbck, Ptms, Trpm4, Atp5pb, Fcho1, Prkch, Zfp263, Celsr2, Ankrd28, Rab3il1, Lipe, Mccc2, Kcnh5, Hmgn3, Tm6sf2,
Hormad2, Cat, AW061290, Pcdh8, Med26, Gtf2h2, Hnrnph1, Usp12, Gpr180, Fem1al, Smarcad1, Stmn1, Fdx2, Atp13a2, Tm9sf3, BC002199, Ergic2, Dux, Sstr3, Agk, Glrx3, Wbp1, Dtymk, Nags, Gas2l1,
Kcnq5, Adap1, Det1, Tmtc4, Bpgm, Rbm24, Hilpda, H4c2, Asb10, Agpat2, Srm, Poll, Snx18, Tpbg, Mettl27, B3gat2, Vdr, H2aj, Eif5a, Nin, Ctnnb1, Eif3d, Eppk1, Cemip, Engase,
Arl8a, Gnal, Pogk, Efna4, Cbln1, Id4, Mlxipl, Pcdhga11, Zfp84, Agrp, Arhgap27, Dync2h1, Adam4, Exosc4, Padi4, Gamt, Sec22c, Gabra4, Phox2a, Ddx25, H2-M3, Agpat4, Hspb1, AI413582, Sh3rf3,
Chka, Lmna, Sapcd1, Etaa1, Asxl2, Cyba, Snx24, Rpl10a, Egln2, Cdk12, Insm1, Chst7, C5ar1, Prpf6, Tex12, Cstb, Cmc1, Esrra, Rfc5, Foxn4, Hrh3, Nectin2, Cfl1, Kcnv2, AI450948,
Nmral1, Shmt2, Lyrm9, Eif3m, Ttc24, 5330431N19RIK, Spg7, Gpr153, Elovl6, Aox1, Dazap1, Mfsd11, AI118078, Cd151, Rbbp4, Dpf1, Wdsub1, Akap19, Pdrg1, Scamp2, Ankmy1, Itpripl2, Entpd4, Tfap4, Rfwd3,
Slc35f6, Znhit3, Abhd17a, Pgd, Rtraf, Mia, Hnrnpa1, Msi2, Zfp422, Acvrl1, Mcrs1, Cop1, Sigirr, OTTMUSG00000010105, Gpaa1, Catsper2, Gpbp1, Zc3hav1l, Mylk3, Eif2ak1, Bud23, Acot2, Arl5c, Zfp827, Egr1,
Dscaml1, Med6, Trim62, Wbp11, Fancd2, Kpna2, Klhdc10, Cab39l, Syp, Atp6v0e2, Slc39a10, 3110009E18Rik, Sec22a, Slc37a3, Rfx3, Galp, Socs2, Nek6, Ppm1h, Zfp428, Tor1b, Prss44, Zfp267, Ubxn2a, Mex3d,
Pcdhga5, Fmnl1, Klhl28, Ddit3, Pomt2, Zpbp, Ldlrap1, Setdb2, Ganab, Smg5, AI316787, Ppp4c, Maip1, Rasgrp1, Rrp1b, 1700020L24Rik, Dido1, Ankrd63, Nup107, Bckdk, Xkr5, Ppp1r15b, Stk17b, Thoc6, Med18,
Drosha, Lhx9, Dlg1, Gca, Zdhhc5, Pdia3, Chst12, Hsf5, Emc3, Epcam, Srgap3, Sipa1, Slc12a2, B3gnt7, Gsg1, Wnt10b, Tle3, Hoga1, Fam228b, Tex19.2, Snapc2, Cmklr1, Jph4, Gng4, Actn1,
Cggbp1, Tssk1, Dnajb4, Pcdhgb6, Slc1a3, Cldn34c1, Ndufaf5, Hes5, Fbxw2, Dtx4, Npb, Aak1, Pcdh9, Gsg1l, Gmppa, Epas1, Kremen2, Ern1, Rtkn2, Polr2m, Nanos1, Bsx, LOC100039355, Psmb10, Tada3,
Mapt, Foxf1, Sh2b3, Speg, Negr1, Cdc42ep4, Tmem107, Cdk13, Ptpn6, Atl1, Pdgfb, App, Rpp25l, Phf11d, Padi6, Akap12, Ltb4r1, Nol3, Myc, Wbp2, Rcan2, H2az1, Pfn4, AA960436, Fam221a, Chd2,
Pinlyp, Sema3f, Clec12a, Gdf11, Alyref, BAT4, Chchd7, Gnl2, Nudt8, Csnk2b, Timm10, Lat, Pdik1l, Zfp185, Wdr38, Ndufs7, Pdlim7, Os9, Igsf21, Prmt5, Artn, Acbd5, Scn1b, Smim11, Ube3c,
Tjp3, Atpsckmt, Irs2, Stxbp1, Fgf12, Gtf3c5, Olig2, Pced1a, Foxc2, Angptl8, Ipo9, Igfbp3, Arhgef2, Sephs2, Stx5a, Dcxr, Or6d12, Zfp770, Pkd2l2, Smad5, Afmid, Trip4, Tec, Arid5b, Ambra1,
Qtrt1, Comtd1, Coprs, Hacl2, Bmper, Abl1, BC068157, Serping1, BC050196, Sox2, Tns3, Rnf168, Zic5, Fkrp, Cbln3, Efnb1, Cep95, Sec14l1, Mest, Hoxa5, Mtmr2, Mbd6, Pex2, Rps19bp1, Nup210,
Cd99l2, Arhgap8, Zfp703, Odad4, Vars2, Tmem158, Sdcbp2, Lst1, Wdr74, Sema4d, Oxct1, Podxl2, Amz1, Cables2, Ahdc1, Mast2, Tgds, Ccnd3, Taf1c, Mapda, Rgma, Atp6v0d1, H2ac18, Gem, Gna15,
Trim28, Susd5, Srd5a3, Fhl3, Dync1i2, Upk2, Acot1, Pcdhga8, Sh2b1, Gldn, Disp3, Mocs1, Slco2a1, Nkiras2, H4c16, Zfp106, Barx2, Polr1h, Wap, Sgta, Eif2b1, Plekha4, Setd6, Arpc5, Slc25a19,
Nfrkb, Mrps6, Clcn6, Smarcd1, Rprm, Crip1, Nnat, Fkbp8, Adamts19, Psmd6, Zcchc3, Trim15, Creld1, Inpp5f, Ptov1, Rhod, Fgf6, Gab1, Atf6b, Masp2, Osr2, Tiparp, Supt3, Sumf2, Dnajc9,
BC019537, Gm5148, Brd8, Raver2, Nf2, Mllt1, 40059, Pkd2, Pik3cd, Tnrc6b, Slc25a11, Zfp781a, Dock1, Mad2l2, Commd3, Trim46, Tsc22d4, Pmm2, Map1lc3b, Zfp395, Pja1, Ttf2, Fastkd1, Tex19.1, Mapk7,
Ftl1, Agbl5, Pigyl, Rad50, Nacc1, Pias3, Gpcpd1, Chd5, S100a1, LOC240549, Pym1, Cxxc1, Ssh1, Arid1b, Emc7, Papolb, Hsbp1, Zic2, Pts, Hoxd10, Rad52, Irx3, Aqp7, Fam3a, Capn5,
Socs7, F2r, Smim24, Map4k2, Keap1, Tspan4, Ebf2, Peg3, Gm5464, Rps29, Gnai3, Tmem243, L2hgdh, Zfp628, Umod, Xrcc1, Pde6a, Myl12a, Ski, Flad1, Tgoln1, Ppfibp2, Srxn1, Cstf2t, Psmb6,
Pole4, Nfkb1, Apold1, Mitf, Scfd1, Chtf18, Phf21b, Anp32b, Dctn6, Hmg20b, Rasgrf1, Ptges2, Dipk2a, Zfp629, E2f2, Ttc13, Lrrc10, Thap3, Rassf3, Chchd5, Map2k7, Endou, Sypl2, Ppp1r15a, Ifitm5,
Zscan5b, Astn2, Ankrd42, Fsip1, Cyth3, Rps16, Cideb, Ripk3, Oprk1, Ppp1r12a, Pcdhgb7, Cmas, LOC634428, Rnaseh2b, BC025546, Six2, Slc71a2, Fbxo15, Ahsa1, Rai14, Cd52, Mtres1, Akap1, Asphd2, Alms1,
Srrm4, Cic, Ccdc142, Gtf2h3, Cyfip2, Paqr6, Ehmt2, Shroom3, Prmt6, Dcaf12, Abhd6, 2610524H06Rik, Dnmt3l, Agl, Dpep3, Tmem147, BC094219, Atf4, Ltb4r2, Tpk1, Mcm2, Sfxn3, Kdm3b, Cct5, Pdcd6ip,
Mrpl34, Dysf, Rpusd1, Slc35b3, Zfp346, Slc8b1, Tmem53, Igsf9, Sap18, Pla2g5, Pcdhgb5, Supt4a, Rnf17, Acvr1b, Castor1, Slc16a6, Mcph1, Ccdc158, Polr2e, Cox19, Adk, Ebf4, Dpysl2, Srek1ip1, Limk1,
Nfkbia, Tlx3, Dap3, Atg9b, Rgl2, Fam168a, Birc5, AI429214, Bin1, S1pr4, Edc3, Gpc6, Pramel1, Zfp24, Pds5b, Ubald2, Nid2, Chd9, Anp32e, H3c6, Nt5dc1, Dpy19l3, Tgoln2, Glb1, Yrdc,
St3gal4, Impact, Bak1, Chst8, Dbp, Pex11g, Padi3, Clcf1, Slc35b2, Apoc4, Fads6, Cdkn1a, Mogat2, Nifk, Pex26, Hsd17b2, Smap1, 2610028H24Rik, BC057079, Sox30, Actr8, Flnc, Eri1, Poldip3, Tbx5,
Zbtb45, Proser2, Polr3f, Ccnc, Unc13d, Rab32, Ctr9, Cldn7, Lrrc61, Ccdc117, Krtcap2, Slc16a14, Snap23, Zfhx2, Tubb5, Spo11, Slc6a21, BC005624, Pfdn6, Hyou1, Fkbp3, Gsto1, Chrnb2, Bmpr2, Cd248,
Mcam, Tedc1, Zswim1, Ncam2, Adamts10, Rpf1, FUT10, Lrfn3, Rps15a, Gpr157, Tmem168, Josd2, Sytl1, 6330500D04RIK, Zfr2, Dnajc30, Rnpepl1, Cetn3, Psd, Mllt6, Pabir1, Ccni, Pirt, Wdr86, Maz,
Ank1, Med30, Cenpb, Tomm6, Slx1b, Gtf2ird2, Fbxl18, Calhm6, Rbmxl2, Opa1, Cobl, Lama4, Thyn1, AA881470, Dctn2, Ccbe1, Dhx35, Orai1, Kbtbd12, Atcay, Rasa1, Rab4b, Parp14, Tnni3, Ccin,
Atp5if1, Dedd2, Gstz1, BC022641, Cycs, Cd9, Mt2, Ube2l3, Cbl, Ccdc92b, Ccdc9, Foxd1, Orc2, Hoxd13, Otop3, Uchl3, Cd47, Nr3c1, Cep89, Abcc10, Vtcn1, BC023882, Ireb2, Poldip2, Stmn2,
Arhgef19, Rgl3, Gmfb, Izumo1r, Eif2ak3, Rbmxl1, Fam117b, Zdhhc19, Styxl2, BC017158, Tnk2, Fut2b, Aldoa, Ccr8, Sall1, Cfap410, Trex1, Panx1, Dmac2l, Tmem177, Kansl3, Srd5a1, Atg9a, Sall3, Cdk5rap3,
Mfap3l, Tor1aip1, Rpp38, Slc7a9, Psmb9, Pgm2l1, Dll4, Steap3, Lhfpl3, Smim3, BC057022, Gpr45, Zbtb7b, Rarres2, Ccdc43, 6030458C11Rik, Apoc2, Mvb12b, Crcp, Tbkbp1, Mcat, Sirt1, Reep4, Pip5k1c, BC021614,
Denr, Mri1, Klhl22, Arhgef16, Fbxl15, Rictor, Cit, Arrdc3, Fgf21, Cd46, Ube3d, Lnx2, Nr0b1, Msl3, Tmem88, Ino80b, Wnk4, Lemd1, Tspan2, Opalin, Ddx50, Snrnp70, Eif5a2, Rcn3, Gcnt1,
Nup62, Ercc6l2, Drg1, Fbxo31, Ola1, Jam2, Pdzd4, Dnmt3a, Helz, Tmem68, Odad3, Nfxl1, Ubr7, Atg2b, Gucy1a2, Tie1, Fbxo46, Zfp532, Ippk, Calm3, Esf1, Zbtb7a, Jak3, Syne2, Rcbtb1,
Anln, Mrpl55, Hykk, Nsun5, Nfam1, Slc16a3, Bola2, Arfgef1, AI413782, Otos, Rasl10a, Tmem14a, Mtap, Gabbr1, Spop, Arl6ip1, N4bp3, Ube2b, Eif4e, Dmrta2, Taf6, Tmem59, Tmem260, Ppan, Trim10,
Mnx1, Rbm8a, Smg9, Lbr, Mfsd8, Ccl26, Synpo, Pon2, Ntn3, Srrm2, Fbxl4, Ckb, Pla2g1b, Nsd1, Tmem184b, Phf21a, Nrbf2, Arpc2, Dcaf13, Dhx15, Lypla2, Ggnbp1, Tradd, Shank3, Dnajc8,
Alg13, Plekhg1, Arap3, Pdlim1, Gldc, Kctd15, Galt, Spata33, Cwc27, Itpka, Ranbp1, Ssr1, Runx1t1, Lamb2, Fbxo7, Tcea3, Col1a1, Pdcd7, Prkab2, Elavl3, Ints5, Cbx6, Gtpbp2, Prelid2, Tmub1,
Capn12, Map2k3, Gusb, Atad5, Hsd17b1, Manbal, H2-Ea, Adcy4, Dact2, Dpep1, Spry1, Epop, X99384, Gzmc, Tmem186, Prrt3, Mgat3, Mad2l1, Plcxd1, Grk6, Aebp2, Rela, Kcnj4, Smtnl2, Rps6ka4,
Ticam1, Zc3h12a, Nr0b2, 2210016L21Rik, Fgf1, Syngr2, Ptch1, Lcorl, Cul7, Atp6ap2, Lin37, Gnl1, Gpc2, Scube3, Sh3bgrl3, Tusc1, Ubxn1, Hspd1, Prmt2ip, Pus3, Rbbp7, Ubp1, Necab2, Sh3pxd2a, Lhx3,
Zbtb44, Dnajc27, Sdf2l1, Rpl37, Tmem79, Oxr1, Gpr84, Gtsf1l, Blcap, A730055C05RIK, Yeats4, Vax2, Wdr54, Dusp23, Gfm2, Prkag2, Usp7, Mepce, Rarg, Sox6, Tnfrsf1a, Dab1, Csnk1g1, Klhl9, Sdhaf4,
Klf9, Gemin7, Mtr, Ralgps2, Mns1, Usp48, Ctsw, Plp2, Prkcz, Cbln4, Tchp, Dnaaf9, Cnot12, Ncoa3, Dpysl5, Slc2a3, Eif1a, Zyx, Tmem268, Nek3, Hes1, Pinx1, Mus81, Galnt6, Atf5,
Hypk, C2cd5, Moap1, Dcun1d4, Msln, Mblac2, Commd9, Nfatc1, Smarca5, Id3, Mettl4, St8sia1, Ankrd40, Puf60, Mdk, Myo1e, Myo1c, Hsf4, Tm7sf3, Fndc3a, Nkapl, Pex10, Rab40b, Sulf1, 2310061I04Rik, Zfp280d,
Cmtm8, A930018P22Rik, Lrrtm3, Tmtc2, Slc26a5, Ift57, Bend6, Cnih4, Depdc1b, Sec23a, Boll, Rsph3a, Jade1, Coq10a, Klf4, Itga7, Foxo6, Stag3, Cbx5, Grn, Slc16a11, Plag1, Tektip1, Cklf, Hdac7,
Msi1, Plxnd1, Ppp4r2, Dgka, Neto2, Adat1, Tsc22d1, Acads, AW456874, Ablim2, Fus, Snai1, Sec23ip, Bhlhe40, Oaz1, Mcts2, Ggt7, Smim14, Emc9, Dnajc22, Zfp644, Polr1has, Pgs1, Epb41l3, Btbd9,
Gpx3, Glt1d1, Kazald1, Erp29, H13, Tspyl5, Otx2, Ptprg, Prelid3b, Naa16, Psmb5, Paip1, Ehmt1, Foxq1, Zpbp2, Sdc4, Rrn3, C2cd4b, Zfp51, Kcnj10, Mob3c, Zfyve16, Adcy8, Mettl3, Tnfsf13b,
D630039A03Rik, Shmt1, Dut, Prkcsh, H2-Oa, Cnpy4, Ube2e2, Ovol1, Abcb10, Mbp, Ctxn1, Dlx5, Golm1, Zfp296, Pcolce2, Cbarp, Cebpa, Lrrc23, LOC100041265, Def6, Dync1h1, Dlx3, Pcdhga10, Nudt9, Slc35a2,
Rhob, Dbi, BC005471, Gdf3, Anapc11, Atg5, AI836003, Dusp1, Pigs, Npff, Ppp1r2, Capn10, Aldoc, Mycn, Gpr3, Gsdme, Vezt, Tle4, Pebp1, Hipk4, Armcx1, Cldn13, Bag3, Tk2, Mst1r,
Ahnak, Spns1, Kcne1, Kifc3, Rad9a, Rps23rg1, Acaa2, Fut1, Mettl9, Prrc2a, Nuak1, Tbl1x, Mmp15, Kif1c, Zfp326, Pabpn1, Trim72, Adcy3, Unc13a, Bahd1, Bard1, Fgd6, Gart, Ptges3, Meig1,
Patl2, Fbxl13, Pfkp, Aire, Kcnk13, Vdac3, Rps17, AI314180, Itgb1, Pnpla1, Slco2b1, Fancm, Epha7, Fgf4, Sac3d1, Crip3, Trim44, Fasn, Cyrib, Tada2a, Ddx4, St6galnac2, Cds1, Rabgef1, Sgf29,
Fdxr, H3c2, Zfp319, Cdyl2, Wdr41, Dusp28, Slc6a6, C78541, Clec18a, Strn4, Rtf2, Guk1, Pelp1, Tmem278, Ednrb, Polr3g, Grp, Phldb3, Kmt2a, Il12b, Tinf2, Ptpn18, Hacd1, AW495713, Epb41l1,
Scyl3, Cldn11, Gnas, Abcb8, Rplp2, Spring1, Aoc3, Plvap, Unc5d, Stk39, Aldh2, Prr3, Scarb1, Rsad1, Rdx, Brpf3, Ajuba, Mcm9, Lipa, Tcfl5, 1700037C18Rik, Dgcr2, Krt87, Nupr1, Krtap10-10,
Grtp1, Itprid2, Oxct2b, Cox7a2l, Ltn1, Epor, Lrrc2, Slc46a1, Eps8, Slc25a32, Gphn, Grcc10, Dgke, Rnf103, Wdr46, 6820408C15Rik, Arpc4, Kat7, Cacna1d, Kif21a, Zcwpw1, Doc2g, Enkur, Glrx, Tead4,
Tial1, Nipbl, Mical1, Hcfc1r1, Rbbp5, Tmem40, Dmtn, Stk31, Oasl1, BC049715, C1ra, Pi4ka, Xtbd1, Sirt6, Clcn4
